Organism: Homo sapiens
Source: Harmonizome dataset HMDB Metabolites of Enzymes
Set type: metabolite
Association: protein-metabolite associations by manual literature curation
Measurement: association by literature curation

Genes (34):
LIPE, APOB, APOC3, CPT2, LIPA, CES1, CD36, PNPLA3, CPT1A, P4HB, APOA4, LIPF, LIPC, LPL, LIPG, PNPLA4, PLB1, MTTP, PNLIP, DGAT1, MGLL, PNLIPRP2, CPT1B, MOGAT1, APOE,
PNLIPRP1, MOGAT2, CETP, APOA5, MOGAT3, APOA1, DGAT2, CEL, SLC27A1

Gene set: TG(22:1(13Z)/18:1(9Z)/18:3(9Z,12Z,15Z))
Link: http://www.hmdb.ca/metabolites/HMDB51588
